microRNA set: PROSER1
Species: Homo sapiens
Database: miEAA, miRTarBase mature

microRNAs (7):
- hsa-miR-21-5p
- hsa-miR-34a-5p
- hsa-miR-98-5p
- hsa-miR-615-3p
- hsa-miR-196a-5p
- hsa-miR-320a-3p
- hsa-miR-24-3p
